Bedwetting
Homo sapiens, Harmonizome dataset DisGeNET Gene-Disease Associations

Link: https://www.disgenet.org/browser/0/1/0/C0270327
Set type: disease
Association: gene-disease associations curated from genetic association studies
Measurement: genetic association by data aggregation from genome-wide association and other genetic association studies

Genes (22):
FA2H, AVP, AMY1B, MAP3K8, CRH, AMY1C, SCLY, AMY1A, NOS1, RNF168, SULT1E1, NGF, AQP2, DRD4, BDNF, STS, KRT7, BNC2, MIXL1, AVPR2, HTR2A, TAL1
